Abnormal Mullerian Duct Morphology MP:0003826
Mus musculus, Enrichr library MGI Mammalian Phenotype Level 4 2024

Set type: genes associated with a phenotype
Resource: http://www.informatics.jax.org/

Genes (29):
Npat, Lamc1, Pax8, MORC2, Wnt7a, Pdzk1, Cpt2, Cmip, Tcf7l2, Atp11a, Adcy9, Ehbp1l1, Wnt9b, Actn4, Chst11, Tent5c, Traf6, Dlg1, Anks6, H13, Sh3pxd2a, Cbx6, Rala, Cirsr, Myo9a,
Nxn, Kifbp, Slc25a20, Adamts3
